Disease: Usher syndrome type 1D
Species: Rattus norvegicus
Database: Rat Genome Database disease ontology annotations
Description: An Usher syndrome type 1 that has material basis in homozygous or compound heterozygous mutation in the CDH23 gene on chromosome 10q22.
Identifier: DOID:0110831
Synonyms: USH1D; Usher syndrome, type ID
Parent terms: is a digenic disease; is a Usher syndrome type 1
Child terms with annotated genes: Usher Syndrome, Type ID/F (1)
Evidence codes: ISO sequence orthology; ISS sequence or structural similarity

Genes annotated directly (3):
- Cdh23 (cadherin-related 23): ISO from CTD; ISO from OMIM; ISO from ClinVar PMID:11090341; 2 more
- Pcdh15 (protocadherin related 15): ISO from CTD; ISO from OMIM; ISO from ClinVar PMID:11398101
- Psap (prosaposin): ISO from ClinVar PMID:18429043
